ZNF689 (zinc finger protein 689)
Homo sapiens, ChEA3 tissue library, osteoblast

Content: genes co-expressed with the factor in samples of this tissue

Co-expressed genes (300):
CD2BP2, DHX30, KLHL25, AEN, GRWD1, PRPF19, RNF40, PGAM5, NONO, SPINDOC, FASTKD4, THAP4, SLC43A3, IP6K1, EIF4A3, PFAS, STIP1, NLE1, CLUH, PSMD11, DHX37, EFTUD2, MTA2, TRIM28, HSP90AB1,
CCT3, PATZ1, POLDIP2, SNRNP40, CCDC134, RCC1, TMEM177, TMEM201, GEMIN4, YJU2, DDX28, PRMT5, PSMD3, SGTA, BAP1, DDX23, SENP3, PUF60, EFNB3, AAR2, CNOT9, TOE1, NOP2, PDCD2L, CHMP1A,
SMARCB1, IMP4, HSPA8, NUP93, UBIAD1, RPL7L1, VPS37B, SSRP1, RPUSD1, TMCC3, KANSL2, ACTR5, GTF3C5, PRMT1, PPP2R5D, ZCCHC12, FTSJ3, PPIF, EIF4A1, GPATCH3, PGD, RP11-15H20.8, XRCC6, MCM3, PES1,
PA2G4, RPUSD2, CCDC86, ILF2, ARPIN-AP3S2, ILRUN, PKN3, DDX54, DDX56, HNRNPF, ITPRIPL1, NPLOC4, CSTF2T, NOB1, RFWD3, TBL3, KHSRP, BYSL, RRP7A, ORC1, NMT1, SLC19A1, U2AF2, APH1A, BOP1,
APEX2, RITA1, BIN1, SAE1, IFRD2, USP39, FARSA, CSK, THEM6, TUBA1B, AAMP, APEX1, RBM4, WDR46, SLC5A6, ADRM1, SF3A2, CCT7, CDK4, THOP1, MACROH2A2, BRME1, PTBP1, NFYC, CDCA7,
TFIP11, PTDSS1, EIF5A, MEPCE, SF3A3, TRMT61A, RBM23, NOC4L, ZNF346, NUP188, PRPF4, RHBDL3, TUBA1C, MCM7, KPNA2, RTCB, HDGF, MCRS1, ARMC6, HNRNPK, ELAC2, RRP1, RIOX1, SF3B3, TTLL12,
PTMA, CCAR2, MCMBP, RRP9, DDX51, PREX1, POLR1B, RBM14, ARFGAP2, DDX39A, XRCC5, CSTF2, PPP1CA, NOLC1, TRAP1, TOP3A, RNPS1, NOC2L, MYBL2, NCAPH, RBM42, CDC25A, TAF6L, HASPIN, SNRPA,
GTPBP1, HNRNPC, PARP1, DNAJA3, TUBB4B, RCL1, ESS2, TRAF2, DAXX, POLDIP3, MCM2, TTLL4, TIMELESS, APEH, SF3B2, ZC3HC1, POLE3, NUP85, MRPS2, DHX9, NELFB, RABL6, MED22, RACK1, SMG5,
DDX19B, GRM2, TCOF1, RCC2, UNC45A, WDR5, PRPF6, HNRNPAB, ARSI, KARS1, CCT2, CLP1, RALY, MCM5, DNM2, SUV39H1, PLK1, ALKBH4, NUP62, CCDC137, CXCL3, SINHCAF, MTHFD1, SALL2, FXR2,
POLA2, ZNF48, SNRNP200, ENTR1, RTN4RL2, FANCE, POLD1, SLBP, IFIT1B, ABI3, PSME3, GRK6, ARMC7, CNP, KLHL23, TUFM, CCDC71, OAS3, TIMM22, ZDHHC22, ATP5F1B, PTGES2, EIF3B, TUBB, MASTL,
TUBGCP2, BAG6, DNMT1, ALAS1, CCNF, GTPBP6, EEF2KMT, SZRD1, EXOSC10, PPP5C, SLC10A4, PSMC4, RFT1, MRTO4, PRPF8, UBQLN4, NCAPD2, NCAPD3, INTS5, PALB2, TAF5, UNG, TUBG1, XAB2, FAM32A,
SDHA, CTU2, CLPB, MFSD2A, EIF3D, ELAVL1, SPOUT1, WDR76, NOP14, DPH2, RBMX, RPL4, VANGL2, CENPO, RAB34, POLR2D, NRARP, BUD13, UTP4, GCDH, ABCF2, ACTG1, PHB2, FAM169A, CDCA8
